Organism: Mus musculus
Source: Alliance of Genome Resources curated wild-type expression
Aspect: anatomical structure
Further genes annotated only to more specific terms: 791

Genes expressed here (26):
- Runx2 (runt related transcription factor 2): (TS20, knock-in reporter) PMID:9182764; (TS24, RNA in situ) PMID:11792318
- Bglap: (TS26, RNA in situ) PMID:11792318
- Ptn (pleiotrophin): (TS28, immunohistochemistry) PMID:22382872
- Axin2 (axin 2): (TS28, knock-in reporter) PMID:19653310
- Ahr (aryl-hydrocarbon receptor): (TS27, immunohistochemistry) PMID:12068950; (TS27, RNA in situ) PMID:12068950; 2 more
- Sparc (secreted acidic cysteine rich glycoprotein): (TS27, RNA in situ) PMID:2440898
- Dipk2a (divergent protein kinase domain 2A): (TS28, RNA in situ) PMID:19587158
- Cdc42 (cell division cycle 42): (TS27, immunohistochemistry) PMID:29684584
- Hspa5 (heat shock protein family A (Hsp70) member 5): (TS28, immunohistochemistry) PMID:22527697; (TS24, immunohistochemistry) PMID:22527697
- Amelx (amelogenin, X-linked): (TS26, immunohistochemistry) PMID:19097165; (TS24, immunohistochemistry) PMID:19097165
- Ihh (Indian hedgehog): (TS26, RNA in situ) PMID:11792318
- Alpl: (TS20, immunohistochemistry) PMID:38619396
- Bglap2: (TS26, RNA in situ) PMID:11792318
- Xbp1 (X-box binding protein 1): (TS20, RNA in situ) PMID:7693055
- Col1a1 (collagen, type I, alpha 1): (TS24, RNA in situ) PMID:11792318
- Eda (ectodysplasin-A): (TS22, RNA in situ) PMID:11023871; (TS26, RNA in situ) PMID:11023871
- Arnt (aryl hydrocarbon receptor nuclear translocator): (TS27, immunohistochemistry) PMID:12068950; (TS22, immunohistochemistry) PMID:12068950
- Tgfbi (transforming growth factor, beta induced): (TS24, RNA in situ) PMID:10913330
- Sp7 (Sp7 transcription factor 7): (TS22, knock-in reporter) PMID:11792318
- Peg3 (paternally expressed 3): (TS21, RNA in situ) PMID:10704281
- Creb3l1 (cAMP responsive element binding protein 3-like 1): (TS23, RNA in situ) PMID:39384739; (TS26, RNA in situ) PMID:39384739
- Adamtsl5 (ADAMTS-like 5): (TS24, immunohistochemistry) PMID:23010571; (TS24, RNA in situ) PMID:23010571
- Piezo1 (piezo-type mechanosensitive ion channel component 1): (TS20, immunohistochemistry) PMID:38619396
- Ibsp (integrin binding sialoprotein): (TS28, RNA in situ) PMID:19587158; (TS24, RNA in situ) PMID:11792318
- Fgf18 (fibroblast growth factor 18): (TS21, RNA in situ) PMID:33034111
- Itm2a (integral membrane protein 2A): (TS28, immunohistochemistry) PMID:25079563; (TS27, immunohistochemistry) PMID:25079563

Structure: jaw bone
Identifier: EMAPA:35453
Parent terms: is a head bone; part of jaw skeleton
Child terms with annotated genes: maxilla (528); mandible (739)
